Organism: Homo sapiens
Source: Enrichr library DisGeNET
Set type: genes associated with a disease
Resource: https://www.disgenet.org

Genes (1266):
MARCHF3, SEPTIN9, A2M, AAA1, AAAS, ABCA1, ABCA4, ABCB6, ABCC1, ABCC11, ABCC8, ABCG1, ABCG2, ABCG5, ABCG8, ABO, ACACB, ACAD8, ACE, ACE2, ACP1, ACSL1, ACTB, ACTL8, ACVR2B,
ADA, ADAM10, ADAMTS9, ADAMTSL3, ADCY5, ADCYAP1, ADD1, ADH1B, ADH1C, ADIPOQ, ADIPOR1, ADIPOR2, ADM, ADORA1, ADORA2A, ADORA2B, ADRA2A, ADRA2B, ADRB2, ADRB3, AFP, AGER, AGFG1, AGPAT2, AGT,
AGTR1, AHSG, AIR, AKR1A1, AKR1B1, AKT1, AKT2, ALAS1, ALB, ALCAM, ALDH2, ALKBH1, ALMS1, ALOX12, ALOX15, ANGPT1, ANGPT2, ANGPTL2, ANGPTL3, ANGPTL6, ANKRD2, ANPEP, ANXA2, AOC2, AOC3,
APC, APCS, APLNR, APOA1, APOA2, APOA4, APOA5, APOB, APOC3, APOE, APOH, APOL1, APOL3, APOM, APP, APPL1, APRT, AQP2, AR, ARHGAP22, ARNT, AS3MT, ATF3, ATM, ATN1,
ATP2A2, ATP2A3, ATP2C1, ATP5PF, ATP6AP2, AVP, AVPR1A, B2M, BACE1, BACH2, BAX, BCHE, BCL10, BCL11A, BCL2L1, BCR, BDKRB1, BDKRB2, BDNF, BEST1, BGLAP, BICC1, BLK, BMAL1, BMF,
BMP4, BMP6, BMP7, BNC2, BNIP3L, BRCA1, BRCA2, BRS3, BSCL2, BTC, BTN2A1, BW22, BW56, C1QTNF12, C20orf181, C2CD4A, C2CD4B, C3, CABIN1, CAD, CALCA, CAPN10, CAPN3, CARD16, CARS1,
CASP3, CASP8, CASQ1, CASR, CAT, CAV1, CAV3, CBLB, CBLIF, CBLL2, CBS, CCL11, CCL2, CCL20, CCL5, CCN1, CCN2, CCN3, CCR2, CCR5, CD101, CD163, CD1D, CD27, CD274,
CD2AP, CD34, CD36, CD38, CD40, CD40LG, CD44, CD52, CD59, CD68, CD80, CD86, CDC123, CDK2, CDK4, CDKAL1, CDKN1A, CDKN1B, CDKN1C, CDKN2A, CDKN2B, CDKN2B-AS1, CDKN3, CEBPB, CEL,
CERS2, CETP, CFB, CFH, CFTR, CHAT, CHDH, CHGA, CHRM3, CHRNA4, CHST3, CIAO1, CIB2, CIDEC, CIRSR, CISD2, CISH, CLEC16A, CLIP1, CLIP2, CLOCK, CLPS, CLU, CNDP1, CNR1,
CNTF, COL1A1, COL6A3, COL9A3, COMT, COP1, COQ9, CP, CPE, CPT1A, CR2, CREBBP, CRP, CRTC2, CRY1, CRYZ, CSF2, CSF3, CSN2, CST3, CTF1, CTLA4, CTNNB1, CTRB1, CTSC,
CTSL, CUBN, CUX1, CX3CR1, CXCL10, CXCL12, CXCL5, CXCL8, CXCL9, CXCR1, CXCR3, CXCR4, CYB5R4, CYBA, CYBB, CYC1, CYGB, CYP11B2, CYP1A1, CYP24A1, CYP2B6, CYP2C19, CYP2C9, CYP2E1, CYP2J2,
CYP7A1, CYP8B1, DACH1, DAPK1, DAPK3, DBA2, DBP, DCAF1, DCN, DDIT3, DDX39A, DDX39B, DEAF1, DECR1, DEFA1, DEFA3, DEFB1, DEGS1, DGCR2, DHH, DHPS, DHX40, DIANPH, DIO2, DIP,
DLD, DMD, DNAH8, DNAJC3, DNASE1, DNM2, DOCK8, DPP4, DPT, DSPP, DUOX1, DUOX2, DUSP9, DUT, DYM, EBF2, EDN1, EDNRA, EEA1, EEF1A2, EFEMP1, EGFR, EGR1, EHMT1, EIF2AK3,
EIF2S1, EIF2S2, EIF2S3, EIF3K, EIF4EBP1, EIF4EBP2, EIF5A, ELAVL2, ELMO1, ELOVL4, ELP5, ENPP1, ENTPD1, ENY2, EPHX2, EPO, ERN1, ERRFI1, ERVK-18, ESM1, ESR1, ETS1, ETV3, ETV5, EZH2,
EZR, F11R, F2, F3, F5, FABP2, FABP4, FADD, FAF1, FANCC, FAS, FASN, FAT1, FBN2, FBXO25, FBXO32, FBXW7, FBXW8, FCGRT, FFAR1, FFAR4, FGB, FGF13, FGF19, FGF2,
FGF21, FGFR4, FGR, FH, FHL2, FKBP5, FLAD1, FLG, FLNA, FLT3, FMO3, FN1, FN3K, FOXA2, FOXD3, FOXM1, FOXO1, FOXO4, FOXO6, FOXP3, FRMD3, FSHMD1A, FST, FTO, FXN,
FXYD2, G6PC1, G6PC2, G6PD, GABPA, GAD1, GAD2, GAL, GALNT3, GAPDH, GAST, GATA3, GATA4, GATA6, GATM, GC, GCG, GCGR, GCH1, GCK, GCKR, GDF15, GDNF, GFAP, GFER,
GFPT1, GGT1, GGT2P, GGTLC1, GGTLC3, GGTLC4P, GGTLC5P, GH1, GHR, GHRL, GHSR, GIMAP5, GIP, GIPR, GIT2, GJA5, GLIS3, GLO1, GLP1R, GLUL, GNAO1, GNB3, GORASP1, GOT2, GP6,
GPBAR1, GPIHBP1, GPR119, GPR162, GPT, GPX1, GREM1, GRIA2, GRK2, GRM2, GSK3B, GSTA1, GSTA4, GSTM1, GSTP1, GSTT1, GYPA, GYPB, GYPE, HABP2, HAMP, HAVCR1, HBA1, HBG2, HCAR2,
HCAR3, HCCS, HCLS1, HCRT, HDAC2, HDAC3, HECTD4, HFE, HGF, HHEX, HIF1A, HK2, HLA-A, HLA-B, HLA-C, HLA-DMA, HLA-DMB, HLA-DOA, HLA-DPB1, HLA-DQA1, HLA-DQA2, HLA-DQB1, HLA-DQB2, HLA-DRB1, HLA-P,
HMGA1, HMGA2, HMGB1, HMGCR, HMOX1, HNF1A, HNF1B, HNF4A, HNF4G, HNP1, HOOK2, HOPX, HP, HPGDS, HPSE, HRC, HRH1, HS6ST1, HS6ST3, HSD11B1, HSD11B2, HSD17B6, HSD17B7, HSF1, HSP90AA1,
HSPA14, HSPA1A, HSPA1B, HSPA2, HSPA5, HSPB1, HSPB2, HSPB3, HSPD1, HTC2, HTR2A, HTR2C, HYOU1, IAPP, IARS1, ICA1, ICAM1, ID3, IDDM17, IDDM7, IDE, IER3IP1, IFI30, IFIH1, IFNA1,
IFNA13, IFNG, IFNL3, IGAN1, IGF1, IGF1R, IGF2, IGF2BP2, IGF2R, IGFBP1, IGFBP2, IGFBP3, IGFBP5, IGH, IL10, IL11, IL12B, IL13, IL17A, IL17B, IL17C, IL17D, IL17F, IL18, IL1A,
IL1B, IL1R1, IL1RN, IL2, IL20, IL21, IL22, IL23A, IL25, IL27, IL2RA, IL2RB, IL3, IL4, IL6, IL6R, IL7, IMMT, INPP5F, INPPL1, INS, INS-IGF2, INSIG2, INSL3, INSM2,
INSR, IRAK1, IRS1, IRS2, IRS4, ISG20, ISL1, ISYNA1, ITGAM, ITGAX, ITGB2, ITGB7, ITPR1, ITPR3, JAG1, JAK1, JAZF1, JPH3, KAT2B, KCNA3, KCNA5, KCNE1, KCNJ1, KCNJ11, KCNJ5,
KCNJ9, KCNMA1, KCNQ1, KCNQ1OT1, KDR, KHSRP, KIF28P, KIF2A, KIF2C, KIR2DL2, KIR2DL3, KIR2DS2, KITLG, KL, KLB, KLF11, KLF14, KLF2, KLF6, KLHL20, KLK1, KLK2, KLRC4-KLRK1, KLRK1, KMT2D,
KNG1, KRAS, KRT16, KRT20, LAD1, LAMC3, LARS1, LARS2, LCK, LCN2, LCP1, LDLR, LEP, LEPR, LETM1, LGALS1, LGALS3, LIAS, LIF, LIG4, LILRB1, LIN28A, LIN28B, LINC01150, LINC01194,
LIPC, LMNA, LNPEP, LOC102723407, LOC102724197, LOC102724560, LOC105369230, LONP1, LPA, LPIN2, LPL, LRP5, LTA, LTBR, LYPLA1, LYZ, LYZL1, MADD, MAFA, MAFD2, MALAT1, MAOA, MAP3K5, MAP4K4, MAP6,
MAPK14, MAPK7, MAPK8, MAPK8IP1, MAPT, MAS1L, MAT2B, MBL2, MBL3P, MBOAT4, MC3R, MC4R, MDM2, MDM4, MEF2A, MEN1, MGP, MICA, MIF, MIOX, MIP, MIR126, MIR130A, MIR130B, MIR132,
MIR143, MIR145, MIR146A, MIR150, MIR155, MIR15A, MIR184, MIR185, MIR195, MIR199A1, MIR199A2, MIR200B, MIR204, MIR21, MIR22, MIR223, MIR23B, MIR29A, MIR29B1, MIR29B2, MIR30D, MIR320A, MIR338, MIR34A, MIR375,
MIR486-1, MIR499A, MIR503, MIR93, MKKS, MLXIPL, MMEL1, MMP1, MMP14, MMP2, MMP24, MMP3, MMP8, MMP9, MMRN1, MNAT1, MNX1, MOK, MPO, MRPS31, MS4A1, MSC, MSH3, MT-ATP8, MT-CO2,
MT-ND5, MT-TL1, MT1A, MT1E, MT2A, MTG1, MTHFR, MTNR1B, MTOR, MTTP, MUL1, MUSK, MUTYH, MVD, MYC, MYDGF, MYF6, MYH9, MYO16, MYSM1, MZB1, NAMPT, NAT2, NCF1, NDUFS7,
NEGR1, NELFE, NEUROD1, NEUROD4, NEUROG3, NFATC2, NFATC3, NFATC4, NFE2L2, NFKB1, NGF, NGFR, NHS, NIDDM2, NIF3L1, NLRP3, NME1, NME1-NME2, NME2, NOD1, NOD2, NOS1, NOS1AP, NOS2, NOS3,
NOTCH2, NOX1, NOX4, NOX5, NPHS2, NPPA, NPY, NPY5R, NQO1, NR0B2, NR1H4, NR1I2, NR2C2, NR3C1, NR3C2, NR4A3, NR5A2, NRF1, NSA2, NT5C3A, NTF3, NTN1, NTSR1, ODF1, OGA,
OGG1, OGT, OLR1, OPRPN, OR10A4, OSBPL11, P2RX7, P2RY1, P2RY12, P4HB, PADI1, PADI4, PAEP, PARP1, PASK, PAX4, PAX6, PBX1, PC, PCBD1, PCIF1, PCK1, PCK2, PCMT1, PCNT,
PCSK1, PCSK2, PCSK9, PCYT1A, PDE5A, PDHX, PDIA2, PDK4, PDX1, PEA15, PEMT, PER1, PER3, PGC, PGF, PGM1, PGR-AS1, PHB1, PHB2, PIK3CA, PIK3CB, PIK3CD, PIK3CG, PIK3R1, PIK3R4,
PIM1, PIN1, PINK1, PKD1, PKLR, PKNOX1, PLA2G1B, PLA2G6, PLAGL1, PLB1, PLF, PLG, PLN, PLTP, PLXDC2, PLXNB1, PNPLA2, PNPLA3, POMC, POMGNT1, PON1, PON2, POR, POTEF, PPARA,
PPARD, PPARG, PPARGC1A, PPARGC1B, PPIA, PPID, PPIF, PPP1R15B, PPP1R3A, PPP1R3B, PPP1R3C, PRDX4, PRF1, PRKAA1, PRKAA2, PRKAB1, PRKAG2, PRKCA, PRKCD, PRKN, PRKRA, PRL, PROX1, PRSS27, PRSS8,
PSEN2, PSIP1, PSMA6, PSMD10, PSMD9, PTEN, PTGDS, PTGIS, PTGS1, PTGS2, PTH, PTHLH, PTK2B, PTPN1, PTPN2, PTPN22, PTPN6, PTPRD, PTPRN, PTPRN2, PTPRU, PTTG1, PVT1, PXDN, RAB38,
RACK1, RAD1, RAF1, RAG2, RALBP1, RANP1, RAPGEF5, RAPSN, RASD1, RBBP6, RBM45, RBP4, REG1A, RELA, REM1, REN, RENBP, RETN, RFC2, RFT1, RFX6, RHEB, RIMS2, RIPK1, RN7SL263P,
RNASE3, RNASEK, RNF213, RNU1-1, RNU1-4, ROCK1, RORC, ROS1, RPAIN, RPL14, RPL36A, RXRG, RYR2, S100A1, S100A12, S100A8, S100B, SACM1L, SCAF4, SCARB1, SCD, SCG2, SDHC, SDS, SEC61A1,
SELE, SELENOP, SELENOS, SELL, SELP, SELPLG, SEMA3A, SEMA4D, SERPINA1, SERPINA3, SERPINB1, SERPINB2, SERPINC1, SERPINE1, SERPINF1, SETD7, SFRP5, SGK1, SGSM3, SH2B3, SHBG, SHC1, SHH, SI, SIGLEC7,
SIK1, SIRT1, SIRT2, SLC11A1, SLC12A3, SLC12A9, SLC16A11, SLC17A5, SLC18A2, SLC19A2, SLC22A1, SLC25A3, SLC26A3, SLC26A9, SLC27A2, SLC29A1, SLC29A3, SLC2A1, SLC2A10, SLC2A12, SLC2A2, SLC2A4, SLC30A10, SLC30A8, SLC33A1,
SLC35G1, SLC37A4, SLC47A1, SLC52A1, SLC5A1, SLC5A2, SLC5A4, SLC6A2, SLC6A4, SLC7A2, SLC7A9, SLC9A3, SLMAP, SMAD2, SMPD1, SNAP25, SNED1, SNRNP70, SOAT1, SOCS1, SOCS3, SOD1, SOD2, SORBS1, SORCS1,
SORD, SORL1, SORT1, SOS1, SOST, SOSTDC1, SOX13, SPARC, SPINK1, SPP1, SPRR2A, SREBF1, SREBF2, SRR, SRY, SST, ST3GAL4, ST8SIA4, STAT1, STAT3, STAT5A, STAT5B, STK11, STUB1, STX1A,
STX4, STXBP1, STYX, SUCLA2, SUCNR1, SULT1A1, SUMO4, SUV39H1, SYP, SYT1, SYT5, TAC1, TAF5L, TAGLN, TAGLN2, TALDO1, TAS2R38, TBPL2, TCERG1L, TCF19, TCF7, TCF7L2, TFAM, TFB1M, TFE3,
TGFB1, TGFBI, TGM2, TH, THADA, THBS1, THEM4, TIMD4, TIMM44, TIMP1, TIMP2, TIMP3, TIMP4, TIPARP, TKT, TLE1, TLR2, TLR3, TLR4, TLR5, TLR9, TM7SF2, TMBIM4, TMEM18, TNDM,
TNF, TNFAIP3, TNFRSF11B, TNFRSF1A, TNFRSF1B, TNFRSF6B, TNFRSF9, TNFSF10, TNFSF11, TNFSF14, TNFSF15, TNMD, TOMM40, TP53, TPCN2, TPD52, TPGS2, TPO, TRBV20OR9-2, TRBV7-8, TREH, TRIB3, TRIM63, TRMT10A, TRPA1,
TRPC6, TRPM2, TRPM2-AS, TRPM6, TRPM7, TRPV1, TRPV5, TSC1, TSC2, TSPAN8, TSPO, TTN, TUBB4B, TXN, TXN2, TXNDC5, TXNIP, TXNRD1, TXNRD3, UBASH3A, UBD, UBL5, UCHL1, UCN3, UCP1,
UCP2, UCP3, UGT1A, UMOD, UNC13A, USF1, UTS2, VAMP2, VAMP4, VCAM1, VDR, VEGFA, VEGFC, VGF, VPS13C, VPS51, VTCN1, VWA2, VWF, WASF1, WASF3, WDHD1, WFS1, WIF1, WNK1,
WRN, XIAP, YWHAZ, YY1, ZACN, ZBTB7C, ZC3H12A, ZEB1, ZFAND3, ZFP36, ZFP57, ZGLP1, ZGPAT, ZKSCAN7, ZNF300, ZNF410

Set: Diabetes
